fatty acid biosynthetic process
Xenopus tropicalis, Gene Ontology annotations

The chemical reactions and pathways resulting in the formation of a fatty acid, any of the aliphatic monocarboxylic acids that can be liberated by hydrolysis from naturally occurring fats and oils. Fatty acids are predominantly straight-chain acids of 4 to 24 carbon atoms, which may be saturated or unsaturated; branched fatty acids and hydroxy fatty acids also occur, and very long chain acids of over 30 carbons are found in waxes.

Identifier: GO:0006633
Synonyms: fatty acid anabolism; fatty acid biosynthesis; fatty acid formation; fatty acid synthesis
Parent terms: is a fatty acid metabolic process; is a lipid biosynthetic process; is a monocarboxylic acid biosynthetic process
Child terms with annotated genes: unsaturated fatty acid biosynthetic process (17); lipoate biosynthetic process (1); fatty acid elongation (12); long-chain fatty acid biosynthetic process (1); very long-chain fatty acid biosynthetic process (14); medium-chain fatty acid biosynthetic process (4); monounsaturated fatty acid biosynthetic process (1)
Aspect: biological process
Evidence codes: IBA biological aspect of ancestor; IEA electronic annotation

Genes annotated directly: acts upstream of or within, IEA | involved in, IBA (4):
acaca fasn mlycd oxsm

Genes annotated directly: acts upstream of or within, IEA (15):
aasdhppt, acacb, acsf3, elovl1, elovl3, elovl4, elovl6, elovl7, hacd1, hacd2, hacd3, hacd4, hsd17b12, mcat, ndufab1

Genes annotated directly: involved in, IBA (17):
LOC100486161, pnliprp2, lpl, pnliprp1, LOC100489174, LOC100486017, hsd17b8, lipc, cbr4, acly, lipg, LOC100487482, pnlip, acsm3, LOC100488279, LOC394967, pnliprp3

Further genes annotated to more specific terms (21):
olah, scd, tecr, ptgis, ptges3, ptgs2, ptges, ptges2, elovl2, fads2, elovl5, ptgs1, MGC115163, abhd3, prxl2b, abhd2, abhd1, lias, tecrl2, asah2, fads1
